GO term: myoblast differentiation involved in skeletal muscle regeneration
Species: Homo sapiens
Database: Gene Ontology annotations
Description: The process in which a relatively unspecialized satellite cell acquires specialized features of a myoblast. This occurs as part of skeletal muscle regeneration. A myoblast is a mononucleate cell type that, by fusion with other myoblasts, gives rise to the myotubes that eventually develop into skeletal muscle fibers.
Identifier: GO:0014835
Parent terms: is a myoblast differentiation; part of skeletal muscle tissue regeneration
Aspect: biological process
Evidence codes: ISS sequence or structural similarity

Genes annotated directly (1):
- XIRP1 (xin actin binding repeat containing 1): involved in, ISS
